# GOBP_L_ASPARTATE_CATABOLIC_PROCESS

Organism: Homo sapiens
Source: MSigDB 2026.2.Hs, GO biological process

L-aspartate catabolic process

Members (5):
- ADSS2 (adenylosuccinate synthase 2)
- ASS1 (argininosuccinate synthase 1)
- DDO (D-aspartate oxidase)
- GOT1 (glutamic-oxaloacetic transaminase 1)
- GOT2 (glutamic-oxaloacetic transaminase 2)

Exact source: GO:0006533
